Organism: Homo sapiens
Source: PTMsigDB
Category: kinase substrate sites from in vitro kinase-to-phosphosite screens

Substrates and sites (4):
- CCND3 (cyclin D3): S279; S282; T283
- CDK14 (cyclin dependent kinase 14): S49
- MFAP1 (microfibril associated protein 1): T267
- SRSF2 (serine and arginine rich splicing factor 2): T25

Kinase: CDK14-CCND3
